Short bowel syndrome
Homo sapiens, Enrichr library Rare Diseases GeneRIF Gene Lists

Set type: genes associated with a disease
Resource: https://www.ncbi.nlm.nih.gov/gene/about-generif

Genes (25):
- NOD2 (nucleotide binding oligomerization domain containing 2)
- AGTR1 (angiotensin II receptor type 1)
- SLC6A4 (solute carrier family 6 member 4)
- DPP4 (dipeptidyl peptidase 4)
- IL6 (interleukin 6)
- CLMP (CXADR like cell adhesion molecule)
- KIT (KIT proto-oncogene, receptor tyrosine kinase)
- GCG (glucagon)
- TP53 (tumor protein p53)
- SLC9A3 (solute carrier family 9 member A3)
- LEP (leptin)
- FGF19 (fibroblast growth factor 19)
- PIK3R1 (phosphoinositide-3-kinase regulatory subunit 1)
- AGT (angiotensinogen)
- KCNN3 (potassium calcium-activated channel subfamily N member 3)
- GNB3 (G protein subunit beta 3)
- SHOX (SHOX homeobox)
- FLNA (filamin A)
- LCT (lactase)
- SLC9A2 (solute carrier family 9 member A2)
- HLX (H2.0 like homeobox)
- FGF2 (fibroblast growth factor 2)
- SLC15A1 (solute carrier family 15 member 1)
- NRP1 (neuropilin 1)
- GLP2R (glucagon like peptide 2 receptor)
